Set: Cysteine peptidase, cysteine active site
Species: Homo sapiens
Database: Harmonizome dataset InterPro Predicted Protein Domain Annotations
Link: https://www.ebi.ac.uk/interpro/entry/IPR000169
Set type: protein domain
Association: protein-protein domain associations by sequence similarity to domain signatures
Measurement: association by computational motif search

Genes (21):
BLMH, CAPN1, CAPN10, CAPN11, CAPN12, CAPN14, CAPN15, CAPN2, CAPN3, CAPN5, CAPN8, CAPN9, CTSB, CTSC, CTSF, CTSH, CTSK, CTSL, CTSO, CTSS, CTSV
